Organism: Rattus norvegicus
Source: Gene Ontology annotations
Aspect: biological process
Evidence codes: IBA biological aspect of ancestor; IDA direct assay; IEA electronic annotation; IMP mutant phenotype; ISO sequence orthology; ISS sequence or structural similarity

Genes annotated directly (13):
- Cd1d1 (CD1d1 molecule): acts upstream of or within, ISO
- Cebpa (CCAAT/enhancer binding protein alpha): involved in, IEA
- Hamp (hepcidin antimicrobial peptide): acts upstream of or within, ISO
- Il10 (interleukin 10): involved in, IDA PMID:25837415
- Il33 (interleukin 33): acts upstream of or within, ISO | involved in, IBA; ISO
- Irgm (immunity-related GTPase M): involved in, ISS; ISO
- Jund (JunD proto-oncogene, AP-1 transcription factor subunit): involved in, IMP PMID:18443593
- Kars1 (lysyl-tRNA synthetase 1): involved in, IBA; IEA; ISO
- Lbp (lipopolysaccharide binding protein): involved in, IDA PMID:10733550; IBA; ISO
- Mir145 (microRNA 145): acts upstream of, ISO
- Thbs1 (thrombospondin 1): involved in, IEA; ISO
- Tlr6 (toll-like receptor 6): involved in, IEA; ISO
- Tnip2 (TNFAIP3 interacting protein 2): involved in, IEA; ISO

Genes annotated directly: involved in, ISO (10):
- Cd200 (Cd200 molecule)
- Havcr2 (hepatitis A virus cellular receptor 2)
- Hspd1 (heat shock protein family D (Hsp60) member 1)
- Il13 (interleukin 13)
- Il1rl1 (interleukin 1 receptor-like 1)
- Il4r (interleukin 4 receptor)
- Lgals5 (galectin 5)
- Pla2g4a (phospholipase A2 group 4A)
- Tlr4 (toll-like receptor 4)
- Wnt5a (Wnt family member 5A)

Further genes annotated to more specific terms (8):
- Ctsc (cathepsin C)
- Kcnn4 (potassium calcium-activated channel subfamily N member 4)
- Lrrk2 (leucine-rich repeat kinase 2)
- Mmp8 (matrix metallopeptidase 8)
- Stap1 (signal transducing adaptor family member 1)
- Tafa3 (TAFA chemokine like family member 3)
- Trem2 (triggering receptor expressed on myeloid cells 2)
- Ttbk1 (tau tubulin kinase 1)

GO term: positive regulation of macrophage activation
Any process that stimulates, induces or increases the rate of macrophage activation.
Identifier: GO:0043032
Synonyms: positive regulation of macrophage polarization; up regulation of macrophage activation; up-regulation of macrophage activation; upregulation of macrophage activation
Parent terms: is a positive regulation of leukocyte activation; is a regulation of macrophage activation
Regulates: positively regulates macrophage activation
Child terms with annotated genes: positive regulation of microglial cell activation (8)
